GO0018105 peptidyl serine phosphorylation
Homo sapiens, miEAA, miRWalk GO mature

microRNAs (142):
hsa-miR-877-5p, hsa-miR-302d-3p, hsa-miR-148a-3p, hsa-miR-33a-5p, hsa-miR-1-3p, hsa-miR-92b-3p, hsa-miR-142-3p, hsa-miR-101-5p, hsa-miR-155-5p, hsa-miR-769-5p, hsa-miR-449a, hsa-miR-374a-5p, hsa-miR-874-3p, hsa-miR-149-5p, hsa-miR-99b-5p, hsa-miR-24-2-5p, hsa-let-7c-5p, hsa-miR-98-5p, hsa-miR-302a-3p, hsa-let-7a-5p, hsa-miR-1229-3p, hsa-miR-7-5p, hsa-miR-532-3p, hsa-miR-630, hsa-miR-130b-3p,
hsa-miR-505-3p, hsa-miR-205-5p, hsa-miR-197-3p, hsa-miR-335-5p, hsa-miR-186-5p, hsa-miR-185-5p, hsa-miR-484, hsa-miR-204-5p, hsa-miR-200c-3p, hsa-miR-214-3p, hsa-miR-195-5p, hsa-miR-124-3p, hsa-miR-222-3p, hsa-miR-196b-5p, hsa-let-7f-5p, hsa-miR-542-3p, hsa-miR-92a-3p, hsa-miR-22-3p, hsa-miR-106a-5p, hsa-miR-19a-3p, hsa-miR-145-5p, hsa-miR-30a-5p, hsa-miR-140-5p, hsa-miR-27a-3p, hsa-miR-93-5p,
hsa-miR-32-5p, hsa-miR-324-5p, hsa-let-7g-5p, hsa-miR-15b-5p, hsa-miR-96-5p, hsa-miR-16-5p, hsa-miR-29a-3p, hsa-miR-20b-5p, hsa-miR-877-3p, hsa-miR-93-3p, hsa-miR-503-5p, hsa-miR-181c-5p, hsa-miR-320a-3p, hsa-miR-181d-5p, hsa-miR-15a-5p, hsa-miR-128-3p, hsa-miR-153-3p, hsa-miR-615-3p, hsa-miR-141-3p, hsa-let-7c, hsa-miR-146b-3p, hsa-miR-148b-3p, hsa-miR-365a-3p, hsa-miR-99a-5p, hsa-miR-125a-5p,
hsa-miR-17-5p, hsa-miR-92a-1-5p, hsa-miR-9-5p, hsa-miR-183-5p, hsa-miR-429, hsa-miR-182-5p, hsa-miR-34b-5p, hsa-miR-625-5p, hsa-miR-181a-5p, hsa-miR-34b-3p, hsa-miR-18a-3p, hsa-miR-296-5p, hsa-miR-25-3p, hsa-miR-361-5p, hsa-miR-24-3p, hsa-miR-144-3p, hsa-miR-122-5p, hsa-miR-10a-5p, hsa-miR-192-5p, hsa-miR-34a-5p, hsa-miR-20a-5p, hsa-miR-324-3p, hsa-miR-29c-3p, hsa-miR-28-5p, hsa-miR-372-3p,
hsa-miR-302c-3p, hsa-miR-18a-5p, hsa-miR-21-5p, hsa-miR-200b-3p, hsa-miR-29b-3p, hsa-miR-34c-5p, hsa-miR-425-5p, hsa-miR-421, hsa-miR-103a-3p, hsa-miR-760, hsa-miR-100-5p, hsa-miR-331-3p, hsa-miR-373-3p, hsa-miR-296-3p, hsa-miR-17-3p, hsa-miR-19b-3p, hsa-miR-766-3p, hsa-miR-423-5p, hsa-miR-3144-3p, hsa-miR-149-3p, hsa-miR-26a-5p, hsa-miR-302b-3p, hsa-miR-500a-3p, hsa-miR-101-3p, hsa-miR-181b-5p,
hsa-miR-451a, hsa-miR-125b-5p, hsa-miR-193b-3p, hsa-miR-140-3p, hsa-miR-375-3p, hsa-miR-744-5p, hsa-miR-1307-3p, hsa-miR-136-5p, hsa-miR-423-3p, hsa-miR-215-5p, hsa-miR-26b-5p, hsa-let-7d-5p, hsa-miR-143-3p, hsa-miR-200a-3p, hsa-miR-590-5p, hsa-miR-199a-3p, hsa-let-7b-5p
